GO term: telomere maintenance
Species: Rattus norvegicus
Database: Gene Ontology annotations
Description: Any process that contributes to the maintenance of proper telomeric length and structure by affecting and monitoring the activity of telomeric proteins, the length of telomeric DNA and the replication and repair of the DNA. These processes includes those that shorten, lengthen, replicate and repair the telomeric DNA sequences.
Identifier: GO:0000723
Parent terms: is a DNA metabolic process; is a telomere organization
Child terms with annotated genes: telomere maintenance via recombination (14); telomere maintenance via telomere lengthening (24); telomere capping (15); telomeric loop formation (2); telomere maintenance via semi-conservative replication (5); telomere maintenance in response to DNA damage (10); telomeric loop disassembly (9); telomere maintenance via telomere trimming (5)
Aspect: biological process
Evidence codes: IBA biological aspect of ancestor; IEA electronic annotation; ISO sequence orthology; ISS sequence or structural similarity; TAS traceable author statement

Genes annotated directly (19):
- Prkdc (protein kinase, DNA-activated, catalytic subunit): acts upstream of or within, ISO | involved in, IBA
- Terf2 (telomeric repeat binding factor 2): acts upstream of or within, ISO | involved in, IEA; ISO
- Nbn (nibrin): involved in, IEA; ISS; ISO
- Stn1 (STN1 subunit of CST complex): involved in, ISS; ISO
- Dsp (desmoplakin): involved in, ISS; IEA; ISO
- Rtel1 (regulator of telomere elongation helicase 1): acts upstream of or within, ISO | involved in, IEA; ISS; ISO
- Dclre1c (DNA cross-link repair 1C): acts upstream of or within, ISO | involved in, IBA
- Xrcc6 (X-ray repair cross complementing 6): involved in, IEA; IBA
- Acd (ACD, shelterin complex subunit and telomerase recruitment factor): acts upstream of or within, ISO | involved in, IEA
- Xrcc5 (X-ray repair cross complementing 5): involved in, IEA; IBA
- Rif1 (replication timing regulatory factor 1): involved in, IBA; IEA; ISO
- Dclre1b (DNA cross-link repair 1B): involved in, ISS; IBA; ISO
- Blm (BLM RecQ like helicase): acts upstream of or within, ISO | involved in, IBA; IEA; ISO
- Nhej1 (nonhomologous end-joining factor 1): involved in, ISS; ISO
- Lrrc34 (leucine rich repeat containing 34): acts upstream of or within, ISO | involved in, IBA
- Zfp365 (zinc finger protein 365): involved in, ISS; IBA; IEA; ISO
- Wrn (WRN RecQ like helicase): acts upstream of or within, ISO | involved in, IBA; IEA; ISO
- Rad50 (RAD50 double strand break repair protein): involved in, TAS PMID:10908350; IEA
- Rpa2 (replication protein A2): involved in, ISS; ISO

Genes annotated directly: involved in, IBA (5):
Atr, Hus1, Lto1, Mre11, Rad52

Genes annotated directly: involved in, IEA; ISO (10):
- Terf1 (telomeric repeat binding factor 1)
- Nfrkb (nuclear factor related to kappa B binding protein)
- Ino80c (INO80 complex subunit C)
- Ruvbl2 (RuvB-like AAA ATPase 2)
- Ino80d (INO80 complex subunit D)
- Rad51d (RAD51 paralog D)
- Ino80 (INO80 complex ATPase subunit)
- Eme2 (essential meiotic structure-specific endonuclease subunit 2)
- Mus81 (MUS81 structure-specific endonuclease subunit)
- Zfp827 (zinc finger protein 827)

Genes annotated directly: acts upstream of or within, ISO (8):
- Ccne1 (cyclin E1)
- Ccne2 (cyclin E2)
- Hspa1a (heat shock protein family A (Hsp70) member 1A)
- Hspa1b (heat shock protein family A (Hsp70) member 1B)
- Parp1 (poly (ADP-ribose) polymerase 1)
- Parp3 (poly (ADP-ribose) polymerase family, member 3)
- Pou5f1 (POU class 5 homeobox 1)
- Terc (telomerase RNA component)

Genes annotated directly: involved in, ISO (16):
Yy1 Ercc4 Ruvbl1 Tfpt Ctc1 Fbxo4 Ino80b Mcrs1 Recql4 Rpa1 Actl6a Sp100 Actr5 Uchl5 Apex1 Actr8

Genes annotated directly: involved in, IEA (6):
- Pif1 (PIF1 5'-to-3' DNA helicase)
- Ercc1 (ERCC excision repair 1, endonuclease non-catalytic subunit)
- Pot1 (protection of telomeres 1)
- Tert (telomerase reverse transcriptase)
- Terf2ip (TERF2 interacting protein)
- Pot1b (protection of telomeres 1B)

Shown not to apply (2):
- Eme1 (essential meiotic structure-specific endonuclease 1): involved in, ISO
- Tnks2 (tankyrase 2): acts upstream of or within, ISO

Further genes annotated to more specific terms (32):
Hmbox1 Slx4 Xrcc1 Nhp2 Hnrnpa2b1 Xrcc4 Hsp90ab1 Rad51 Gar1 Wrap53 Pcna Ptges3 Cdk2 Nsmce2 Dna2 Zbtb48 Hsp90aa1 Smc5 Ppp1ca Nop10 Upf1 Brca2 Slc25a16 Slx1b Smc6
Pinx1 Spdya Tep1 Dkc1 Rad51c Tinf2 Xrcc3
